positive regulation of lipopolysaccharide-mediated signaling pathway
Gallus gallus, Gene Ontology annotations

Any process that activates or increases the frequency, rate or extent of signaling in response to detection of lipopolysaccharide.

Identifier: GO:0031666
Synonyms: positive regulation of lipopolysaccharide-mediated signalling pathway; positive regulation of LPS-mediated signaling pathway; up regulation of lipopolysaccharide-mediated signaling pathway; up-regulation of lipopolysaccharide-mediated signaling pathway; upregulation of lipopolysaccharide-mediated signaling pathway
Parent terms: is a positive regulation of response to biotic stimulus; is a positive regulation of signal transduction; is a regulation of lipopolysaccharide-mediated signaling pathway; is a positive regulation of response to external stimulus
Regulates: positively regulates lipopolysaccharide-mediated signaling pathway
Aspect: biological process
Evidence codes: IBA biological aspect of ancestor; IEA electronic annotation

Genes annotated directly (2):
- LY86 (lymphocyte antigen 86): involved in, IBA
- LY96 (lymphocyte antigen 96): involved in, IBA

Genes annotated directly: involved in, IEA (5):
BMP6, CD180, MIF, PRKCA, TRAF6
